# ZNF331 (zinc finger protein 331)

Organism: Homo sapiens
Source: ChEA3 tissue library, ovary
Content: genes co-expressed with the factor in samples of this tissue

Co-expressed genes (300):
IFITM3, FOLR1, CLU, SELENBP1, UCP2, C2orf68, CAPSL, NDUFC2-KCTD14, CFAP276, CCL3L1, C11orf52, MORN5, CIMAP3, SERTAD3, PTN, CCL4, CCL3, IFITM2, CFAP126, CCL4L2, ERP27, MAPK1IP1L, CFAP90, PIGT, CHRNA6,
NDUFA3, ATP5PF, IFT122, CH25H, GPR84, CD83, PLEK, GPR183, RP11-352E6.2, RGS1, NR4A2, ACTBP6, TMEM179B, MPZL2, SMPDL3B, LY86, PER2, ARL4D, C5AR1, ECH1, GALM, NDUFC2, TEKT1, CX3CR1, RP3-382I10.7,
ENPP5, POP4, MLF1, BLNK, PSENEN, BEX3, VWA5A, HTR3A, DNALI1, KLF10, C1orf162, HARBI1, USP2, BPIFB3, PHACTR1, SPCS2P4, MIDEAS, MED29, DPAGT1, PACRG, RSPH1, IRF9, TMEM35B, RAP2B, HCST,
TMEM139, TSHR, TOB1, RSPH4A, RP4-665N4.4, HMGCL, TMC4, IFT57, OLFM3, DAZAP2, PSMC4, UBC, RWDD2B, GRAMD2A, PLEKHB1, CHCT1, BPIFA2, UROD, SERTAD1, LAMTOR2, SGPL1, PLA1A, CLEC5A, SOSTDC1, SLC2A9,
NBDY, NPC2, FAM76A, TP53TG3GP, POLR2I, C4BPAP2, RPL23AP8, FTL, GNG2, SLC25A3P1, ZC4H2, ARID5B, BEX4, CPVL, TFPT, B3GALT1, VAV3, TMEM254, RIIAD1, FTLP17, DRC2, SCGB1D1, DOK5, CRIP1, TSPYL1,
FCER1G, CASP1, TRIM29, ROPN1L, FMC1, CCL3L3, WSCD2, TUBA4B, ISY1, GLUL, BROX, CXCL3, PAK1, CFAP95, KCTD21, CLNS1A, TCEAL1, CD74, C1orf210, ALG8, IFI30, TEKT2, PARD6B, ZFP36, S100A11,
ARFGAP2, KIAA0040, BEX2, SPCS2, AGTRAP, EXD2, STMP1, ANKRD66, GPNMB, TRAFD1, TMEM59, ERG28, VSIG4, PRPF38A, IL10RB, OSCP1, C6orf62, IL1RN, IL10, NCOA7, TMPRSS3, MPZL3, AC008984.6, MED10, MS4A4A,
CTD-2583A14.9, RP11-169K16.8, CARD16, IGSF6, FAAH2, FAM229B, PDZK1IP1, SAMD4B, ARL3, RNASE6, MYADM, EAPP, PPIL6, FBXO6, TNFSF13, IFITM1, TMBIM6, KBTBD4, NDUFS2, ALDH6A1, DPY30, NPRL2, THTPA, SLC39A11, PILRA,
CDR2L, SELENOV, PPT1, CIMIP1, APOOL, CD69, DAAM1, IBSP, OR7E28P, CNOT9, CXADR, PDE4B, TTC39A, ZMYND10, BLOC1S3, DPM3, NUDT19, HIGD1B, GPRC5A, CDRT15P14, CRYZL1, KRT19P1, TRAF3IP2, POGLUT1, SRPRA,
HOXA4, CCDC28B, TNNI3, COX6A1, TECR, AP000304.12, ALOX5AP, CFAP96, C11orf97, DYRK1B, GON7, UBE2L6, NDUFB2, ELF3, MTFR1L, KBTBD3, CRIP2, RP11-467J12.4, CA2, DHRS7, CHMP4A, GLMP, FAM81B, KLK8, VRK3,
ITM2A, SOX11, SERPING1, ARLN, CD82, EFNA1, CFAP206, DMRT1, DUSP2, AAMDC, CYB5R1, HLA-DMA, CNOT3, H3P6, TM6SF1, PLAUR, MORN2, SYNJ2BP-COX16, PAFAH1B2, THRSP, AKR1A1, SCAMP3, COA3, INTS9, CLEC2B,
CNPPD1, TREM2, RP5-1132H15.2, CLDN25, FAM162A, TCN2, YPEL5, SUPT5H, STK17B, IL1B, RGS16, EXOSC3P1, SLC50A1, COMMD9, ANAPC11, CAMTA1, PLD3, SPMIP6, BORCS7-ASMT, KLHDC8A, CLDN24, BCAP31, OAZ2, TMEM50B, TTC5
